# PMC10243915-uxad037 Suppl Supplementary Table S1B-Table s3b.pdf-230-NPR2 NPR2

Organism: Homo sapiens
Source: Enrichr library Rummagene kinases
Set type: gene sets mined from supplementary tables of open-access papers
Resource: https://rummagene.com/

Genes (30):
GIMAP5, TRAPPC2, SCP2, SAXO1, ROPN1B, TFPT, TMEM45B, NIFK, HMGB4, SCAF1, ERICH6, ROPN1, DOC2B, DHDH, KCNG4, SRGAP2, KAZN, ZNF821, ENTREP1, FLI1, MSH3, CEL, ERLIN2, SPATA1, TMEM239,
DOK7, MICALL2, PLEKHM3, ATP7B, DSC3

Study: PMC10243915
